# Neovascularization, Pathologic

Organism: Homo sapiens
Source: Comparative Toxicogenomics Database

Marker or mechanism genes (4):
- VEGFA (vascular endothelial growth factor A): PMID 12399228, 17533168
- BMI1 (BMI1 proto-oncogene, polycomb ring finger): PMID 23383216
- KDR (kinase insert domain receptor): PMID 17533168
- TEK (TEK receptor tyrosine kinase): PMID 17533168

Therapeutic target genes (2):
- CLU (clusterin): PMID 16308731
- TNFSF10 (TNF superfamily member 10): PMID 19509267, 21209944

Identifier: MESH:D009389
